nitrogen utilization
Sus scrofa, Gene Ontology annotations

A series of processes that forms an integrated mechanism by which a cell or an organism detects the depletion of primary nitrogen source, usually ammonia, and then activates genes to scavenge the last traces of the primary nitrogen source and to transport and metabolize alternative nitrogen sources. The utilization process begins when the cell or organism detects nitrogen levels, includes the activation of genes whose products detect, transport or metabolize nitrogen-containing substances, and ends when nitrogen is incorporated into the cell or organism's metabolism.

Identifier: GO:0019740
Parent terms: is a response to nutrient levels; is a intracellular nitrogen homeostasis
Aspect: biological process
Evidence codes: IBA biological aspect of ancestor

Shown not to apply (1):
- LGSN (lengsin, lens protein with glutamine synthetase domain): involved in, IBA
